Organism: Homo sapiens
Source: Harmonizome dataset GO Molecular Function Annotations
Set type: molecular function
Association: gene-molecular function associations from curated gene annotations
Measurement: association by literature curation

Genes (143):
- SLC6A8 (solute carrier family 6 member 8)
- SLCO1B3 (solute carrier organic anion transporter family member 1B3)
- ABCC11 (ATP binding cassette subfamily C member 11)
- SLC6A12 (solute carrier family 6 member 12)
- SLC1A3 (solute carrier family 1 member 3)
- SLC10A1 (solute carrier family 10 member 1)
- SLC1A5 (solute carrier family 1 member 5)
- SLC38A4 (solute carrier family 38 member 4)
- SLC3A2 (solute carrier family 3 member 2)
- SLC3A1 (solute carrier family 3 member 1)
- SLC38A6 (solute carrier family 38 member 6)
- SERINC5 (serine incorporator 5)
- SLC26A3 (solute carrier family 26 member 3)
- ABCC2 (ATP binding cassette subfamily C member 2)
- SLC16A11 (solute carrier family 16 member 11)
- SLC26A7 (solute carrier family 26 member 7)
- SLC16A9 (solute carrier family 16 member 9)
- SLC7A2 (solute carrier family 7 member 2)
- SLC38A5 (solute carrier family 38 member 5)
- SLC22A6 (solute carrier family 22 member 6)
- SLC1A2 (solute carrier family 1 member 2)
- SLC25A22 (solute carrier family 25 member 22)
- OCA2 (OCA2 melanosomal transmembrane protein)
- SLC25A6 (solute carrier family 25 member 6)
- SLC38A9 (solute carrier family 38 member 9)
- SLC16A14 (solute carrier family 16 member 14)
- SLC32A1 (solute carrier family 32 member 1)
- SLC25A12 (solute carrier family 25 member 12)
- SLC17A3 (solute carrier family 17 member 3)
- SLC25A17 (solute carrier family 25 member 17)
- SLC16A13 (solute carrier family 16 member 13)
- SERINC2 (serine incorporator 2)
- SLC38A10 (solute carrier family 38 member 10)
- SLC6A19 (solute carrier family 6 member 19)
- ABCC5 (ATP binding cassette subfamily C member 5)
- SLC16A12 (solute carrier family 16 member 12)
- SLC10A2 (solute carrier family 10 member 2)
- SERINC3 (serine incorporator 3)
- SLC1A7 (solute carrier family 1 member 7)
- MPC1 (mitochondrial pyruvate carrier 1)
- PEX3 (peroxisomal biogenesis factor 3)
- SLC13A5 (solute carrier family 13 member 5)
- SLC4A7 (solute carrier family 4 member 7)
- SERINC1 (serine incorporator 1)
- SLC7A13 (solute carrier family 7 member 13)
- SLC17A8 (solute carrier family 17 member 8)
- SLC16A1 (solute carrier family 16 member 1)
- ABCC3 (ATP binding cassette subfamily C member 3)
- SLC17A7 (solute carrier family 17 member 7)
- SLC38A1 (solute carrier family 38 member 1)
- SLC7A7 (solute carrier family 7 member 7)
- SLC16A8 (solute carrier family 16 member 8)
- SLC36A4 (solute carrier family 36 member 4)
- SLC7A3 (solute carrier family 7 member 3)
- SLC7A6 (solute carrier family 7 member 6)
- SLC6A1 (solute carrier family 6 member 1)
- SLC1A1 (solute carrier family 1 member 1)
- SLC4A5 (solute carrier family 4 member 5)
- SLC22A16 (solute carrier family 22 member 16)
- SLC25A42 (solute carrier family 25 member 42)
- SLC6A13 (solute carrier family 6 member 13)
- SLC23A2 (solute carrier family 23 member 2)
- SLC4A10 (solute carrier family 4 member 10)
- SLC7A9 (solute carrier family 7 member 9)
- SLC7A14 (solute carrier family 7 member 14)
- SLC16A4 (solute carrier family 16 member 4)
- SLC6A20 (solute carrier family 6 member 20)
- SLC38A2 (solute carrier family 38 member 2)
- SLC22A11 (solute carrier family 22 member 11)
- SLC17A6 (solute carrier family 17 member 6)
- SLC22A8 (solute carrier family 22 member 8)
- SLC38A8 (solute carrier family 38 member 8)
- SLC1A6 (solute carrier family 1 member 6)
- SLC22A4 (solute carrier family 22 member 4)
- SLC43A2 (solute carrier family 43 member 2)
- SLC36A2 (solute carrier family 36 member 2)
- SLC7A5 (solute carrier family 7 member 5)
- SLC7A1 (solute carrier family 7 member 1)
- SLC7A8 (solute carrier family 7 member 8)
- SLC4A11 (solute carrier family 4 member 11)
- SLC35B4 (solute carrier family 35 member B4)
- SLC35A3 (solute carrier family 35 member A3)
- CFTR (CF transmembrane conductance regulator)
- SLCO2B1 (solute carrier organic anion transporter family member 2B1)
- SLC16A7 (solute carrier family 16 member 7)
- SLC26A9 (solute carrier family 26 member 9)
- SLC26A6 (solute carrier family 26 member 6)
- SLC16A2 (solute carrier family 16 member 2)
- SLC25A11 (solute carrier family 25 member 11)
- SLC7A4 (solute carrier family 7 member 4)
- SLC6A9 (solute carrier family 6 member 9)
- SLC35A1 (solute carrier family 35 member A1)
- SFXN5 (sideroflexin 5)
- PDPN (podoplanin)
- SLC16A3 (solute carrier family 16 member 3)
- SLC6A11 (solute carrier family 6 member 11)
- SLC13A2 (solute carrier family 13 member 2)
- SLC4A9 (solute carrier family 4 member 9)
- SLC4A1 (solute carrier family 4 member 1 (Diego blood group))
- SLC25A13 (solute carrier family 25 member 13)
- SLC38A7 (solute carrier family 38 member 7)
- SLC66A1 (solute carrier family 66 member 1)
- SLC6A15 (solute carrier family 6 member 15)
- SLC7A11 (solute carrier family 7 member 11)
- CTNS (cystinosin, lysosomal cystine transporter)
- SLC25A24 (solute carrier family 25 member 24)
- SLC26A1 (solute carrier family 26 member 1)
- SLC26A8 (solute carrier family 26 member 8)
- SLC22A9 (solute carrier family 22 member 9)
- SLC10A4 (solute carrier family 10 member 4)
- SLC13A3 (solute carrier family 13 member 3)
- SLCO2A1 (solute carrier organic anion transporter family member 2A1)
- SLC36A1 (solute carrier family 36 member 1)
- SLC38A11 (solute carrier family 38 member 11)
- SLC10A3 (solute carrier family 10 member 3)
- SLC22A7 (solute carrier family 22 member 7)
- SLC23A1 (solute carrier family 23 member 1)
- SLC22A5 (solute carrier family 22 member 5)
- SLC38A3 (solute carrier family 38 member 3)
- SLC16A5 (solute carrier family 16 member 5)
- SLC1A4 (solute carrier family 1 member 4)
- SLC17A5 (solute carrier family 17 member 5)
- SLC4A8 (solute carrier family 4 member 8)
- SLC15A4 (solute carrier family 15 member 4)
- SLC6A14 (solute carrier family 6 member 14)
- SLC7A10 (solute carrier family 7 member 10)
- SLC6A5 (solute carrier family 6 member 5)
- SLC35B2 (solute carrier family 35 member B2)
- SLC36A3 (solute carrier family 36 member 3)
- SLC25A10 (solute carrier family 25 member 10)
- SLC25A15 (solute carrier family 25 member 15)
- AQP9 (aquaporin 9)
- SLCO1B1 (solute carrier organic anion transporter family member 1B1)
- SLC4A4 (solute carrier family 4 member 4)
- MPC2 (mitochondrial pyruvate carrier 2)
- SLC43A1 (solute carrier family 43 member 1)
- SLC10A5 (solute carrier family 10 member 5)
- AKR1C4 (aldo-keto reductase family 1 member C4)
- SLCO1A2 (solute carrier organic anion transporter family member 1A2)
- SLC16A6 (solute carrier family 16 member 6)
- ABCB11 (ATP binding cassette subfamily B member 11)
- SLC25A1 (solute carrier family 25 member 1)
- SLC10A6 (solute carrier family 10 member 6)

Set: organic anion transmembrane transporter activity
Catalysis of the transfer of organic anions from one side of a membrane to the other. Organic anions are atoms or small molecules with a negative charge which contain carbon in covalent linkage. (Gene Ontology, GO_0008514)
Link: http://amigo.geneontology.org/amigo/term/GO:0008514
